# 2-Oxoclopidogrel

Organism: Homo sapiens
Source: Harmonizome dataset HMDB Metabolites of Enzymes
Set type: metabolite
Association: protein-metabolite associations by manual literature curation
Measurement: association by literature curation

Genes (8):
CYP2C19 CYP3A5 CYP1A2 CYP2B6 CYP3A4 P2RY12 CYP2C8 CYP2C9

Link: http://www.hmdb.ca/metabolites/HMDB13929
